Relations of Homo sapiens GRK3 in curated interaction databases, through Pathway Commons

GRK3 interacts with ADRB2 (BioGRID) [PMID 8672451]; AGTR1 (HPRD) [PMID 8662816]; BDKRB2 (HPRD) [PMID 11517230]; CCR4 (BioGRID/HPRD) [PMID 10754297]; CCR5 (HPRD) [PMID 10085131]; CXCR4 (BioGRID/HPRD) [PMID 11668182]; FOXO1 (BioGRID) [PMID 36964488]; GIT1 (BioGRID/HPRD) [PMID 9826657]; GRK2 (IntAct/BioGRID) [PMID 23455922, 28514442, 33961781]; H1-5 (IntAct/BioGRID) [PMID 30021884]; HNRNPL (BioGRID) [PMID 28611215]; HSPB1 (IntAct/BioGRID) [PMID 25277244]; NTRK1 (BioGRID) [PMID 25921289]; OPRM1 (HPRD) [PMID 11060299]; PRKN (BioGRID) [PMID 35509820]; PTCH1 (BioGRID) [PMID 26885983]; SMURF1 (BioGRID) [PMID 20804422]; TEX101 (IntAct) [PMID 30097533].